positive regulation of synaptic vesicle clustering
Bos taurus, Gene Ontology annotations

Any process that activates or increases the frequency, rate or extent of synaptic vesicle clustering.

Identifier: GO:2000809
Parent terms: is a positive regulation of transport; is a regulation of synaptic vesicle clustering
Regulates: positively regulates synaptic vesicle clustering
Aspect: biological process
Evidence codes: IEA electronic annotation

Genes annotated directly (1):
- NLGN2 (neuroligin 2): involved in, IEA
